microRNA set: mir-9806
Species: Sus scrofa
Database: miEAA, miRBase Family precursor

microRNAs (4):
ssc-mir-9806-1, ssc-mir-9806-2, ssc-mir-9806-3, ssc-mir-9806-4
